Organism: Homo sapiens
Source: Comparative Toxicogenomics Database

Marker or mechanism genes (8):
- C2 (complement C2): PMID 27258892
- HLA-DPA1 (major histocompatibility complex, class II, DP alpha 1): PMID 27258892
- HLA-DPB1 (major histocompatibility complex, class II, DP beta 1): PMID 27258892
- IER3 (immediate early response 3): PMID 27258892
- OR2B3 (olfactory receptor family 2 subfamily B member 3): PMID 27258892
- TRIM10 (tripartite motif containing 10): PMID 27258892
- TRIM31 (tripartite motif containing 31): PMID 27258892
- TRIM40 (tripartite motif containing 40): PMID 27258892

Therapeutic target genes (1):
- CBR1 (carbonyl reductase 1): PMID 25818598

Disease: Dermatitis, Irritant
Identifier: MESH:D017453
